Organism: Homo sapiens
Source: DISEASES (Jensen lab), knowledge channel; confidence from 1 to 5

Genes annotated directly (2):
- HADHB (hydroxyacyl-CoA dehydrogenase trifunctional multienzyme complex subunit beta): confidence 5, MedlinePlus
- HADHA (hydroxyacyl-CoA dehydrogenase trifunctional multienzyme complex subunit alpha): confidence 5, MedlinePlus

Term: mitochondrial trifunctional protein deficiency
A lipid metabolism disorder characterized by abnormal fatty acid oxidation resulting a wide range of clinical manifestations from several neonatal symptoms including cardiomyopathy, hypoglycemia, metabolic acidosis, skeletal myopathy and neuropathy, liver disease and death to a more mild phenotype including peripheral polyneuropathy, episodic rhabdomyolysis and pigmentary retinopathy.
Identifier: DOID:0111277
Synonyms: MTPD; TFPD; TFP deficiency; trifunctional protein deficiency
Parent terms: is a autosomal recessive disease; is a lipid metabolism disorder
